# OB glomerular layer

Organism: Mus musculus (genes given as human orthologs)
Source: Harmonizome dataset Allen Brain Atlas Adult Mouse Brain Tissue Gene Expression Profiles
Set type: tissue
Association: gene-tissue associations by differential expression of gene across tissues
Measurement: gene expression by in situ hybridization

High expression (1134):
NAV1, PSME4, TMEM266, OR10W1, SERPINE2, EOMES, LNPEP, CLDN5, ADCY8, DDX17, ANKDD1B, NTN4, JAM2, DYRK1B, ATP1A2, ALX3, APOLD1, LRP4, TXNRD3, PIK3R1, RGCC, SCYL2, MTOR, TSPAN15, SYAP1,
CYP2J2, FYB1, ADAMTS9, SALL1, NRARP, FSTL5, ISLR, FBLN2, PYGO1, EEPD1, PTN, FGD1, FURIN, COL9A2, PKNOX1, SPARCL1, LGR5, CIMAP1C, FRZB, HEYL, C1QC, SALL3, OPHN1, CCL11, HES5,
FILIP1L, AMIGO1, KLF12, CDHR1, AKAP13, HEG1, PPP3CC, ANKRD34C, CTBP2, SLC27A1, TRA2A, KIFC3, NRSN1, PCDH10, GAREM1, TBX2, LCAT, PRIM1, HEY2, FOXF2, ATXN1, FAF2, ODAM, RAB20, STOM,
TNFRSF19, ADIPOQ, LHFPL3, CAND2, ZNF729, GJA1, PPM1J, NXPH1, HOMER2, ASIC1, ROM1, UBA7, CACNG5, OTOP2, VAMP7, GPSM1, INHBA, LRRC55, TCERG1L, RNF181, CERS6, TLE2, WNT7A, MMD2, ANKRD60,
SCN10A, RAB3B, CASP2, ITGA7, ABCA1, MBOAT2, TH, FAM184A, AGBL5, JARID2, SELENOP, IGFBP5, TP53INP2, PPIC, CCN2, CNTROB, FAM20C, FRS2, NPFFR2, STXBP3, MFSD11, FGF8, NTRK2, STRBP, LEMD2,
KDM5C, WBP1, CLPS, RTL6, ZDHHC18, CHML, OGFOD2, DEPTOR, NMB, CEP57L1, CNIH4, MAP3K1, PRDM14, COL24A1, DLX2, TTC28, ATF5, ZNF385A, LRRC1, OXSM, CDC42SE1, COL6A1, RHOBTB3, ZNF775, ITGAV,
GRIK3, TMOD1, PNRC2, BICC1, EVI5, ZNF462, TMEM132D, INPP5J, TTPAL, CDH4, MED9, STOX2, KCTD21, CALHM6, MAFF, ZNF385B, MACROH2A2, XPNPEP1, CNN3, UTP18, HOXC12, GCNT1, PCBP3, SDR42E1, SEBOX,
ABL2, PRSS23, LAMC1, NPAS4, PLP2, FAT3, VSIG2, MANSC4, PPFIBP1, CLIC1, ZEB2, CEBPE, ABAT, TMEM168, GNAI3, ILF3, NUDT16, MGME1, CSN2, KIAA0513, SSC5D, LUC7L2, TREM2, TMEM229A, SHANK2,
PLEKHA5, SCAMP2, PEX11A, CPA6, ABCD3, ASIC4, GMNC, ITM2A, PITPNM3, SP8, SEC24C, LDB1, USP6NL, APC, VTN, MYORG, LAMA3, KANK3, LGR6, LANCL3, ZBTB38, DERL3, MLST8, PACSIN2, CDCP1,
PRCC, VEGFA, TBX6, HYCC1, GRIP1, RAF1, CNTNAP4, TICAM2, KIRREL3, PDE4DIP, CCDC88A, KCNAB3, FAM135A, PLEKHA1, APOOL, MITF, SSB, CCR3, SLC30A10, KCND3, GRHL2, KIF26B, ZNF865, XRCC3, B4GALNT2,
RHBDL3, SOS2, MRGPRG, FAM171B, C1QA, ITGA6, CSDC2, PISD, PRIMPOL, CACNG2, PCDHGC4, BYSL, PM20D1, PCDHB15, TULP3, SOX30, OR1Q1, CLDN7, VHL, ATP8B2, LHFPL6, PLPPR5, FAM234B, DGKE, TAF15,
ARVCF, PTPRO, LRCH2, TMEM234, TXLNB, OSR2, SEMA6A, ARID3B, NCF2, ZNF14, KIF2A, XRCC1, RASA1, THBS2, SRSF2, GALNTL6, PTX4, TKT, FOSB, IL10RB, SYNPR, UBAC1, MBD2, COL5A3, RRAGD,
SPHK2, RALGAPA2, DISP3, KMO, BBC3, RASA2, LYPLA1, PSMB11, LACC1, CARNMT1, PRSS46P, CCDC12, KPNA7, TRH, CHMP2B, IQSEC3, CACNA1D, HEXB, RAPGEF3, FBXO22, P2RY12, YPEL2, ZNF664, NFXL1, SASH1,
NDNF, CDKN1A, SOX4, SEMA6C, CACNG7, AMZ1, CLK4, INSYN2A, BSDC1, NPVF, PACSIN3, QTGAL, KDM6B, TAF3, TNPO1, ANKRD52, SCGN, FKBP15, TNFAIP8, BMF, NRROS, EPOR, TMCO6, ART1, HMGN1,
PKN2, DENND2B, AMPD2, NAB1, TRDN, SLC30A2, DMRTC2, C18orf54, RASA4, GRIP2, ZNF839, NET1, SYT10, PRKAA2, ISY1-RAB43, ADAMTS19, GJD2, ZNF12, HADH, HCN4, ZNF598, OMP, PWP1, ZNF608, RNF183,
SCUBE1, SPMIP10, PAX6, ROBO4, SIPA1L1, RASA3, WNT6, PDSS1, EML5, CDKN1B, TMEM106B, EPC1, SEMA3G, TSACC, DDX6, SFRP5, ISX, NRTN, LYSMD4, BEST2, GUCY1A1, CLVS1, FKBP5, PRSS57, TSPAN4,
PHF2, GARIN2, TEAD4, CIZ1, RBM5, OSGIN1, PCDHGA11, DCLK2, UNK, C1orf198, EPAS1, SERINC5, MPP2, CCDC181, ANKRD45, DNMT1, CXADR, PCDHGA10, KCNB2, HTATIP2, NFKBIL1, EVX1, PPP1R3C, MPEG1, DOLPP1,
ILK, GYPC, PBX3, METTL2A, SYK, RBM20, PNISR, ZKSCAN5, TJP1, CHST15, GRIA4, MARVELD1, PAPOLG, DLGAP4, ZNF3, GNG4, OR4D6, HTRA1, ABHD4, NPR1, CXCR1, ITGB1, CDT1, CD300A, SH3BP4,
RSPH6A, DECR1, PPM1E, VSIG8, PGM2, PRSS36, SPOP, MMS19, FAM124A, CYB5D2, ZNF516, MED26, DSCAML1, SLC20A1, PLA2G2D, MEIS2, KLHL41, URM1, MYOD1, LMCD1, GAPT, BPIFB4, RAB37, ADORA2B, ACVR2B,
RSPO3, CASK, FOS, GSE1, SYDE1, PSIP1, HMGXB4, PTGES, RSBN1, NRIP3, TSHZ1, TNIP3, SLC2A1, SLC1A3, RBM34, ARID3A, CNRIP1, CCL2, TMEM52B, RAMP2, OR52J3, TM6SF1, FLVCR2, PDX1, GCM2,
PLEKHM3, AJAP1, CDIN1, TBX3, SPIDR, CCDC171, PREP, CLN6, RAP1GAP2, RPS6KB2, FMOD, S100A5, TFE3, ZMYM4, PLA2G4B, PAG1, SMARCD1, PLPP7, MMP25, NUP98, MCOLN3, AMELY, IST1, PRKG2, DCHS1,
RGSL1, TOP2B, BRF1, KCNJ10, PLAT, NHERF1, PEX5, TNRC18, SP2, TMEM176B, GALNT14, NFATC1, SLCO1B3, NUP54, CD68, PPT2, GDPD4, SLAMF7, PLCXD2, CELSR3, PADI3, WRAP53, MKRN3, PURG, B2M,
SLC7A2, EHMT1, LHX9, PFKFB2, HDAC5, CAPN6, TLCD3B, SNAPC4, LOC102288414, CHST11, SPRY4, SRGAP3, ACVR1, TARDBP, CPNE4, FST, CXCR4, PCDHGA12, RAB11FIP4, RIPOR1, NIFK, GID4, IPO13, GGPS1, ZBTB12,
TREML1, PRRG2, FN1, IFIT2, PLIN2, EPB41L2, FRYL, RAB12, SNAPIN, P3H2, ALG8, MYBL2, FABP12, DAPP1, INPPL1, XPO5, KDM5B, KMT2C, SACK1B, LY6G5C, IL1RAPL1, ZNRF1, TCIRG1, ZBED3, GLDC,
ROBO2, DTX3, COMMD7, TMEM35A, BNIP5, SMARCE1, ADGRF4, PHF7, SEMA3F, TMEM169, DHX40, FOXC1, FCGR2A, CCDC33, TMTC1, HAUS5, UBR3, ZHX2, EYA3, COMMD3, ZFP3, TP53INP1, SS18, PICK1, BICRA,
CNTNAP3, MCMDC2, LTC4S, DVL2, PHF6, AQP7, GRXCR2, OSBP, GATA2, FMN2, PDE5A, CTSV, SUSD4, FLT1, ZNF143, NPY, VSIG4, OXSR1, ASPDH, PCDHGA9, FGF12, PRSS27, EXOC3L2, SEMA3C, CDHR5,
EOGT, NCOR2, C11orf65, CPNE8, SLC16A8, SNX24, ANO4, LOC100506944, PLEKHA2, PIK3R3, PIK3IP1, EHD2, TAB1, ARHGEF1, PTPN13, MXD3, SAG, RETN, TXN2, UBE2D3, DACT1, RCOR2, PLA2G2E, TM9SF4, INSM1,
AZGP1, CTDSPL, OR9Q1, MED8, LY6G6C, WLS, RMP64, HHEX, SUZ12, KLHL31, ID3, DOCK10, CHST14, GSTCD, ZNF583, ORMDL1, CCNT2, MORC1, TIAM2, BCL2, TASOR, CTDSP1, PLSCR4, LIX1, PRSS16,
CTTNBP2NL, LGALS3BP, ACKR5, SEC14L1, UQCC6, CARMIL1, DUSP2, DNTT, NEUROD2, SNX20, KCTD15, KLF3, TUBGCP4, HTRA3, RAD51D, CMIP, TNN, TP53BP2, RPA3, C20orf141, NWD1, SLC4A4, SARM1, PCDH20, SESTD1,
SLC67A2, PLA2G4E, TSLIG3B, FOSL1, PALM3, RAB3GAP2, RASIP1, CDK5RAP1, CHERP, ESYT2, ARHGEF11, GCGR, RNF214, SNTB1, METAP1D, WNK4, SLC19A3, MED13, TBX21, PRXL2A, EGLN3, KDM5D, NIPBL, SRRM4, SH3RF1,
NOTCH2, ARRB1, UBE4A, H1-0, ARX, IBTK, SON, ZC3H11D, PCIF1, YPEL4, REG3G, IGLON5, C1orf159, IQCK, RPP25L, OR13A1, CD2AP, IL1RN, ABHD13, ZSCAN12, HOXC13, TSPAN11, SLC25A40, IGFBP2, CABP5,
PHPT1, SEMA3E, HDDC3, CUL2, DHX32, SRSF9, PDGFB, RRH, PROK2, TMOD3, CNPY1, CSNK1A1, GRIK5, TIMP2, CBLL1, IRGC, GABRB3, ZNF786, CD14, ZNF202, ZBTB40, FSCN1, OR4Q3, TESK1, MAVS,
USP21, RAI2, SORCS2, LCN8, SH3BGRL2, RELN, DNAL4, ANKRD6, KDM8, ACSBG1, ITGAM, DIO2, TSPAN32, HENMT1, PRR23A, TMPRSS12, CBY1, CDK11A, SORCS3, PCDHGC3, SWSAP1, GPR61, EVA1C, TRMT9B, SLC10A3,
SLC46A3, TGM4, RPRD1B, BRWD3, GAD1, OPN1LW, WHRN, NUMB, PSORS1C2, ASIC3, ZBTB7B, ZNF804A, CASR, FADS2, GSAP, PRDM16, LY86, NUP107, FHIP2A, ANO9, SLCO5A1, CRKL, HOXD12, DPF1, RGR,
GRB2, FSTL4, CCDC81, RPTOR, TRPM5, NAV2, PIGN, CD2, WIZ, TAX1BP1, CDCA8, ADHFE1, CRHR1, DCX, RAD17, SVIL, CNOT3, RADIL, SLC25A19, KLHL32, PLCG1, ADGRG1, GALNT4, CST3, KXD1,
AGTRAP, RAP1B, CCNJ, CLPTM1L, VASN, CMKLR1, HIPK2, CEP63, RLBP1, GPR68, USP19, RDH16, CASTOR2, ACAP1, PHF14, ZC3H4, DNAJC4, TREX1, TEX55, YES1, TAFA3, HPGDS, ZFP36L2, SMARCC2, THSD7B,
DBX2, FHIP2B, LRRC2, RTBDN, PUM2, GLI1, PCGF2, RPP21, OTOL1, TTYH3, ATG9B, MALT1, COA8, PHF3, SP3, ARHGEF12, PTPRZ1, GARIN5A, MORC2, BCL6, TAF6, CALB2, FADD, ETNPPL, PFKFB4,
RAPGEFL1, CYP20A1, RNF223, DDIT3, XAB2, OPCML, SLC2A4, KITLG, REV1, TIPE2, POLR3B, CCND1, ADAMTSL1, COLEC12, ANKRD23, HOXA10, CENPI, PID1, POLR2A, HCN3, GDF11, CYP24A1, CACNA1H, GUSB, SPTSSB,
IGF1, ZFP91, HSD17B14, SPMAP2L, TP53I11, PARD6B, IFNA4, JUP, RIPOR3, SLC25A18, IBSP, BCL6B, UBN2, ADCY4, ZRANB1, DUSP7, LAPTM4B, PRLHR, CHST4, CAPN13, IL25, SEMA4B, ERVFRD-1, CXCL14, BTG1,
TTLL1, PRUNE2, E2F7, BARHL2, EIF2AK4, TMEM100, ZMAT5, SLC31A2, IL1B, MAML3, CORO1B, MKNK2, DLX1, SLC25A21, CD79A, BGN, ELK4, RGL3, PPP1R10, APOA2, CRAMP1, ETFDH, SPATA20, ZSWIM9, PEX16,
FBXL19, DPP3, RBM15, ZNF219, SLC23A3, ZC3H7B, PEX26, ADAM32, POGK, ZCCHC8, SELENON, RERG, CSN3, AFG2A, CDK2AP2, SHB, SREBF1, UBASH3A, LYG1, SFI1, GREM1, PRKAG3, WDHD1, FGF6, CCL24,
PDGFD, VPS9D1, SOST, GSTM5, KCNA4, MXD4, FXR2, APOL6, NUF2, CDH24, CCDC80, SOX14, DCAF17, APOC2, WNT3, ARAP2, NUP188, SMOX, FAT4, APP, PIM1, ALK, SLC25A23, MYBPC1, KCNC1,
FGR, DNMT3L, KNG1, GARIN5B, TBC1D22B, BPTF, FCER1G, SLC35A1, DMBX1, NTPCR, NAB2, CDH20, MZT2A, SNAI1, HIF3A, NR2F1, LCA5, TSN, CDC42BPB, POLB, DLX6, PRRC2C, GLIPR1L2, EIF2AK2, SERPINI1,
SPATA31G1, MEX3D, TIMP3, LRRC63, ITFG2, MAPKAPK3, CARD6, HORMAD1, TMEM109, HOXA7, AURKAIP1, INSM2, SHLD1, SLC22A13, SPIC, CPPED1, SLC35D4, SAXO2, SVBP, PHC2, SRARP, TMTC2, DOCK7, TXNDC16, TMED6,
PADI4, SLC16A11, COL22A1, MCPH1, LYSMD3, CD63, LRP12, CTSK, CALU, SMOC1, ADARB2, SPARC, CDC42SE2, KCNF1, AHSG, OR11A1, PLEKHH2, MED25, COMMD1, MAMDC2, PLA2G3, TSC22D1, WIPI1, AQP1, RASAL3,
SEC14L2, NCKAP1L, CNTN5, MICU1, PPIB, PLCE1, RFX1, CLCN1, PDE1C

Low expression (468):
SLC17A4, KDELR2, OR52D1, PGLYRP1, GPRIN3, EPS8L1, PTPRCAP, AGRN, ZNF616, FRMD5, PRKCA, MIB2, APBB1IP, LOC100129361, EPHB2, OGFOD1, CHRNA4, SLC71A1, RPL26, FAM135B, DVL1, HPCA, PGLYRP3, ROCK2, SRP54,
CDC5L, AFF3, CERS3, KPNA3, SLC35H1, IL10RA, PPID, FBXL18, MAP4K2, ATPSCKMT, SSBP3, MEGF8, HTR1B, GJD3, TRAPPC3L, EPHA8, AURKA, KIFC2, WNT9A, MMAA, CEACAM1, INTS3, AGTPBP1, CYP8B1, RLN3,
TDRP, ECEL1, CER1, BEND6, SSTR1, SLC6A18, TAPT1, E2F2, PDCD6IP, PDLIM1, TAF9, RPS4Y1, FADS3, RTP4, STAT5A, MAP2K3, PRPF4, SIAE, FDX1, GSKIP, RPH3AL, LTN1, DOP1B, AKIRIN1, NRF1,
RABEPK, CD274, TACR1, RPH3A, CHMP6, ELK1, ATMIN, ANKRD44, EPPK1, TRAIP, TOX, CHRD, CDH7, PTPN5, LOXL4, DRC2, TPH1, RGS18, BATF, TMC6, RNF130, BLOC1S6, CEP15, HTR2C, SGTB,
NCAPH2, RAB9B, CFAP70, SAMD11, BST1, DKK2, TFR2, IL4R, SMPDL3B, EIF4G3, VPS41, KAZN, PPWD1, LAMP3, MARCHF5, GMPPA, ADGRL3, ZZZ3, ALG6, MPDZ, RAMP3, ARRDC3, RRAGB, USP25, ZCWPW2,
SRI, SAMD7, AKAP6, DUSP26, EXOG, HERC2, TIMM8B, BAX, TBL3, ALAS2, KLHDC10, NDUFA12, RPS7, TRIM3, ECE2, PALS1, FGFR4, COLEC11, ABCA3, XPO7, C14orf39, G3BP2, UBFD1, EDF1, TMEFF1,
TSEN15, GMFB, CPT1C, RNASE11, PEMT, GDPD2, FAM110C, ATL1, MPC2, BIVM, UNC5A, GPR176, LGALS1, CCDC136, DDX39A, SDR39U1, MFSD1, TDRD1, YARS2, CLEC4M, AGPAT2, TAF1A, COG7, CYFIP2, SIRAL2,
RP9, ENDOD1, TMED1, GUK1, MRPL22, TEKT4, HSPBP1, SLIT2, MAP3K5, ATP5MC1, NYAP1, A1BG, ZDBF2, CYS1, TRAPPC12, RANBP1, POT1, PRXL2B, ACTR2, PGM2L1, PDCL3, ELOVL7, SEMA4F, SSR1, BNIPL,
APOBR, TMEM72, ACKR3, HMX3, SKP1, TBATA, STIM1, SUMO3, AP3M1, NGFR, TRPV6, DPYSL4, DNAJC25, NCKAP1, RRAGC, SLC30A7, ACTR3, KAT14, CHP2, SST, CTPS1, VTI1B, TEKT3, ADNP2, CFAP20,
SUPT3H, NECTIN4, FGF17, CHRNA1, KIAA1549L, MPHOSPH6, FAM120B, POLR2F, CNN1, SIPA1L3, CAB39L, OVCH2, AGPAT4, TOR1AIP2, WSB2, RAB6B, RGS2, AR, ATP5IF1, TATDN3, COX16, HGSNAT, EPHB6, FAAP100, LYPD6,
ZDHHC20, PHYHIP, RAB24, SGK1, NIT2, TAC1, SLK, CAMK1G, PSMB1, GSK3B, RPL10, DLL4, PTTG1, ATP8A2, TMEM63C, IL12A, MRPS18A, WASHC3, GOSR1, MCAM, SLC25A43, ETFA, GRK5, LHX1, ADAM9,
CACNA1B, ZNF354B, SMARCA2, NEFL, OPRL1, SCN4B, GPR180, MED20, SLC24A5, IGFALS, NPAS1, NUDCD3, CNTNAP1, NPDC1, PRAF2, MRPL37, NCKIPSD, EML1, RPS20, STX18, ALDH18A1, GDF5, APLN, KLHL26, ARMCX1,
C18ORF21, HOXB8, RCHY1, USP14, EI24, NUDT11, CEP57, GAL3ST3, HSH2D, PAFAH1B1, GALNT9, BLOC1S1, LIMK1, TERF2IP, TRAPPC6B, EPHA4, HSD11B1, C1orf216, GABRG1, GYS2, MTF2, KCTD10, LOXL2, CFAP43, TOMM70,
PRKAG2, PTPN18, ADAM15, BCAM, UBXN10, UCN, CSRP1, KREMEN2, TRIM32, MYBL1, TMEM67, IFT22, SLC36A4, CNR1, IGF2, UIMC1, SULF1, FAM161A, ACSL1, ANLN, RBMS3, CYRIB, GJD4, ZNF593, RNF128,
LSS, MAPK9, ATG4B, CFL2, RPS24, CSNK1G2, NAE1, MAP3K8, NUP155, ATG16L2, QTRT2, ZNF706, QNG1, FLNB, TSPAN6, CEP250, RHBDD2, SLC39A11, TAAR9, USP20, CUTC, SMIM5, TM2D3, CNBD2, MRPS31,
LRRC75B, GREM2, KLHL11, ME1, PAQR7, CORIN, DDX42, OSBPL10, PHAF1, FNDC4, NIPA1, KLF7, CTTN, FBLN1, GSS, LTB4R, GABBR2, FECH, CFAP52, PTPMT1, ZZEF1, GLOD4, ATPAF2, FBXO10, CHP1,
ARMC6, CLEC11A, HSPD1, APMAP, SLC26A1, GGN, SSH3, ESR1, NCALD, KIDINS220, PPFIA3, SEM1, SLC30A9, MAPK8IP1, ARL1, ADAMTS3, LPL, DAB2IP, SUCLA2, NR1H4, MAPK8IP2, GRM3, ST3GAL5, ATP2C1, DAD1,
KCNS3, DSG3, SSU72, SEPTIN10, POLE3, ATP13A3, E2F6, CATSPER2, TELO2, ASXL1, SULT4A1, PSTPIP2, SMC4, OMG, CEP55, ABTB1, NDUFS8, TOMM34, ATAD3A, SIX5, HAX1, PCDHAC2, NOP56, VAPB, AFP,
CHID1, AKR7A2, GAS2, CABYR, NOL12, NDUFA2, ARPC5, TNFAIP3, WNK2, SUPT16H, CD99L2, DOC2A, LMTK3, LTA4H, RARS2, MAEA, HSPB7, BOD1L1
